Organism: Homo sapiens
Source: GeneSigDB
Tissue: Colon
Study organism: Human
Platform: Custom cDNA Array
Source paper: PMID 15545975, Table11

Genes (182):
HSF4, INO80, FAM81A, PRELP, SLC20A1, HBS1L, IGFBP7, HGSNAT, FBXO9, MXD4, GNAL, GPKOW, LGALS2, LRRC39, CDC25B, MFAP1, ASCL1, IFT46, WSB2, NFATC2IP, FNBP1, ACLY, TMEM37, STK24, LIFR,
SHISAL1, DLG3, GZF1, NFYA, TIPE1, ADHFE1, DOCK6, KIF3C, LTF, CLTC, AOC3, AKAP14, SRSF9, SAYSD1, HLA-DQB1, PITRM1, SMIM7, CRTC3, DNALI1, BTF3L4, NF1, MAPRE2, SPTBN2, MARF1, ORC2,
KAT5, MMP9, CGA, AVEN, PPP1R7, SERPINB2, MEOX1, FBN1, SRSF1, RSAD2, TRDMT1, PDSS1, RNF41, BCL6, YPEL5, TIAM1, ZFR, GCLC, RAP2A, TPR, NFIX, STC2, MPHOSPH6, METTL18, NCAPD3,
RARB, POLDIP3, SLC7A1, RCBTB2, BTBD1, INPP5K, RAC2, TMEM147, CDC16, VPS26C, ARFIP2, PAX1, CTNNA1, FKBP5, GTF2H1, ATXN2, MORC2, SNAI2, MET, NFKBIE, RNASE6, PSD3, HMOX1, HACD3, ATP5PB,
KBTBD2, PANK3, CNP, CNTRL, ATG9A, RNASE2, CLXN, FRZB, SERPINA5, MYO5A, FCGBP, DYNLL2, BIN1, NUCB2, TMEM45A, ACSL3, HLCS, GATAD2A, MAPK8IP1, ASPA, FDX1, GAS2L1, PDE6D, CD5, SUMO3,
BEX2, COL4A5, NUP98, COPS8, RTN3, PPP1CB, PRKCA, ZER1, SNRNP70, DZIP1, UBFD1, RHOG, GTF2F2, RND3, UBXN4, TBPL1, APOB, OTULIN, PTPRZ1, HCK, NKG7, INSL4, KLF7, ZMYM6, LIG4,
ZNHIT3, TCF7, POLR2C, RABEP1, MADCAM1, PCK1, CZIB, GRK2, BEX1, TPP2, PUM1, FBXO34, CUL7, MYL6B, SLC25A46, TSPAN11, H2AC6, CCL7, GPS1, RIOK3, MPI, CBR4, MIER1, IL32, TAF12,
LINC03124, NET1, BYSL, CLOCK, GYPE, SLC33A1, GPCPD1

Signature: Colon_Arango04_254genes
Table 1. List of 254 genes used at least once in the 30 leave-one-out cross-validation loops a Correlation coefficient between expression levels in 30 colorectal cancer cell lines (Ln) and the corresponding proportion of apoptotic cells after 72 h exposure to 10  M oxaliplatin (Ln). The correlation of all 9216 genes can be found in our website
